Organism: Aspergillus nidulans FGSC A4
Source: Gene Ontology annotations
Aspect: biological process
Evidence codes: IEA electronic annotation

Genes annotated directly (2):
- pfy1 (profilin): involved in, IEA
- rho3 (Rho family GTPase RHO3): involved in, IEA

GO term: positive regulation of formin-nucleated actin cable assembly
Any process that increases the rate, frequency, or extent of formin-nucleated actin cable assembly. Formin-nucleated actin cable assembly is the aggregation, arrangement and bonding together of a set of components to form a formin-nucleated actin cable. A formin-nucleated actin cable is an actin filament bundle that consists of short filaments organized into bundles of uniform polarity, and is nucleated by formins.
Identifier: GO:0090338
Parent terms: is a positive regulation of actin filament bundle assembly; is a regulation of formin-nucleated actin cable assembly
Regulates: positively regulates formin-nucleated actin cable assembly
